Mesenchymal cells, Kidney
Mus musculus, singleCellBase

Papers: Fluid-electrolyte homeostasis requires histone deacetylase function
Tissue: Kidney

Markers, PMID 32673289 (2):
Meis1 Ccn2
